# late infantile neuronal ceroid lipofuscinosis 2

Organism: Homo sapiens
Source: GenCC gene-disease validity submissions

Genes (1):
- TPP1 (tripeptidyl peptidase 1): supportive (autosomal recessive, Orphanet) PMID:32412666 PMID:34733232

Identifier: MONDO:0979344
